# phospholipid metabolic process

Organism: Pseudomonas aeruginosa PAO1
Source: Gene Ontology annotations
Aspect: biological process
Evidence codes: IEA electronic annotation

The chemical reactions and pathways involving phospholipids, any lipid containing phosphoric acid as a mono- or diester.

Genes annotated directly (3):
- plsX (phosphate acyltransferase): involved in, IEA
- PA1887 (hypothetical protein): involved in, IEA
- PA0581 (glycerol-3-phosphate acyltransferase PlsY): involved in, IEA

Further genes annotated to more specific terms (60):
acpP arnA arnB arnC arnD arnE arnF arnT cdsA cls dgkA dxr dxs fabZ glmU gpsA ispA ispD ispE ispF ispG kdsA lptA lpxA lpxB
lpxC lpxD lpxK lytB msbA PA0011 PA0358 PA1792 PA1869 PA2155 PA2537 PA2541 PA3023 PA3219 PA3242 PA3267 PA3334 PA3818 PA3958 PA4339 PA4351 PA5002 PA5089 PA5174 PA5310
PA5488 pagL pcs pgpA pgsA pldA plsB psd pssA waaA

Identifier: GO:0006644
Synonyms: phospholipid metabolism
Parent terms: is a lipid metabolic process; is a organophosphate metabolic process
Child terms with annotated genes: glycerophospholipid metabolic process (20); phospholipid biosynthetic process (55); phospholipid catabolic process (2); isopentenyl diphosphate metabolic process (7); lipid A metabolic process (25); dimethylallyl diphosphate metabolic process (1)
